Organism: Homo sapiens
Source: Harmonizome dataset CCLE Cell Line Proteomics
Set type: cell line
Association: gene-cell line associations by differential expression of genes across cell lines
Measurement: protein expression by mass spectrometry

Genes (324):
CFH, STX6, PARD6G, HLA-A, MEX3D, MED11, ZNF770, OVCA2, LRRC1, MED28, BCKDK, GLO1, SIVA1, C5orf15, KRT13, OXLD1, CCNL2, SERINC3, BCL7A, CARNMT1, NID1, AMPH, THOC3, ATP6V1G1, NFYC,
UGT1A10, UBTD2, NDUFB7, SSR4, LETMD1, MAGT1, ITGA6, SNX9, FAM162A, HNRNPC, NADK, SCN11A, MGMT, COL4A2, DSG2, ZNF552, DSN1, HPS4, NUP214, IGHM, ICAM5, NEGR1, PLXDC2, CEP89, PSMD13,
SDF2, TSC22D2, MAP3K20, MED1, TTC3, MTHFD2, RPS15, GATA2, ADK, COP1, SLC7A1, CARD11, MAP4K4, KRT76, ALB, CBX8, AFG3L2, CLPB, VIM, STOM, ALDH1B1, ARHGAP8, TDG, MYO1E, TRIM24,
PHACTR2, STAMBP, TBC1D1, MAPK14, ATF1, ST3GAL4, MBOAT7, SPIN2B, KBTBD11, SMPDL3A, MFF, WAPL, UBE4A, FER1L4, ORC1, SELENOF, ALPL, PLPP3, RETREG3, PLA2G4A, CD320, KNSTRN, PABPC4, TMA7, ZFHX4,
FAM185A, UBA6, CNOT12, YAE1, CSNK1G1, KLHL22, PHF10, FXR1, RAB33B, SLC20A1, ZSWIM9, THOC1, TLE4, TRAF3IP3, ELF4, TMEM160, CLASP2, CDK11A, SIRT5, TLR3, PEX14, LIMD2, RAB35, CCDC6, LPCAT2,
GEN1, EEF1E1, COMMD5, EEF1A2, AP1S3, DHRS4L1, SELENOH, AKR1A1, GATA6, ZDHHC21, PCNA, UACA, CRAT, CD59, ARRDC1, COX16, STAM2, RB1, ARID1A, AP5M1, EPHX2, SNAPC3, VAT1L, TRMT2B, TOMM20,
PELO, MMAA, PPP2CA, CD151, MROH1, CASP5, UGP2, TOR4A, NOP2, MT1L, SPOUT1, FUBP1, MYADM, DSC2, ING4, DIAPH2, LRP12, IFIT3, CUL3, ATG5, TICRR, FDFT1, CGGBP1, LAD1, PLOD1,
PHLDA3, CPOX, ZNF282, CLDN4, SGSM3, FHL2, HSPA5, PLXNA1, ARL6IP4, DTX2, ING2, LMNB1, SLTM, GSS, BCL9L, PLP2, SVBP, DHX15, GATD3, ST14, TTC14, KLF10, NFRKB, LUC7L2, ERH,
APOBEC3B, TXNDC5, HLA-B, TPM4, TMPPE, GLCCI1, NIBAN1, GID4, MARCHF7, LRRC40, APOD, SP140L, DAG1, UBE2E2, URI1, AKAP6, ZNRF1, ZC3H13, RCOR1, HNMT, C19orf25, RBMS3, SAC3D1, LSM6, IQGAP1,
NOL8, CDH1, TCHH, MRPL58, NOP14, PLS3, CD9, CDK17, CCDC106, PPA1, EHBP1L1, IWS1, ATF7, FAIM, ENTPD4, ALDH1A1, TMX2, L3HYPDH, UBE2Z, PLSCR3, CAPZB, PTPN12, SP2, ARL2BP, TONSL,
CACUL1, ZNF580, RCAN1, DMAC2L, CAV1, PUF60, NUCB1, SERPINB6, DYNLRB1, OTUD5, MTHFD1L, TNNC2, HNRNPL, ITIH4, FKBP5, USP30, PTER, LDB1, ZNF280C, SNIP1, CAPN15, ZC3H7A, COL5A2, PUM3, CHCHD4,
ASCC1, PTPN23, ARVCF, TRIM13, MAP2K7, CHAF1B, CIAPIN1, ITGA5, PDCD6, ALDH1A3, COL18A1, ANK1, MRPL36, CTBP2, TCHP, LRP4, POP1, SAP30BP, TRIOBP, CTPS1, EVI2B, KIF18B, HEXIM1, KPTN, MIB2,
DNAJC19, SYF2, TSR1, MTRF1L, SPIN4, POLR2E, TFAP4, IFT54, CORO1B, TMEM186, CAPG, JCAD, CERS5, EPHA2, SNX12, NCAPD2, KIAA0513, NDUFA6, MRPL38, TMEM43, SYNPO, PTBP3, DLD, CHERP

Set: SHP77_LUNG
Small Cell Lung Cancer cell line (Cancer Cell Line Encyclopedia)
Link: https://depmap.org/portal/cell_line/SHP77_LUNG
